Phenotype: abnormal cerebellum vermis lobule VII morphology
Species: Mus musculus
Database: Mouse Genome Informatics, Mammalian Phenotype annotations of single-gene genotypes
Description: any structural anomaly of the lobule found just caudal to lobule VI
Identifier: MP:0009995
Parent terms: is a abnormal cerebellum posterior vermis morphology; is a abnormal cerebellum vermis lobule morphology

Genes whose perturbation gives this phenotype (2):
- Gabrb3 (GABRB3, gamma-aminobutyric acid type A receptor subunit beta 3): Gabrb3<tm1Geh>/Gabrb3<tm1Geh> PMID:17983671
- Arcn1 (archain 1): Arcn1<nur17>/Arcn1<nur17> PMID:20502676
